skin damage
Homo sapiens, DisGeNET, all sources

UMLS: C0849640
Class: Sign or Symptom

Score below 0.1, mostly text-mined (64):
NFE2L2 GABPA MC1R LGALS3 TIMP1 TP53 PERCC1 ACR AHR AKR1B1 ATM CASP3 CAT RUNX2 CTNNB1 DECR1 DPP4 EGFR ELN EREG FDXR FGF1 GCH1 GCLC GRP
HMOX1 HSD11B1 HSPB1 HSPB2 IDH2 IL1A IL1B IL6 LCN2 MAFD2 MBL2 MMP9 PLG ROS1 SARS1 CCL5 CXCL12 SMPD1 TAT THBS1 TNF UGCG CUL4A HSPB3 POSTN
PRDX3 PART1 CLEC4E IL36RN SARS2 MEG3 BLOC1S2 H19 MIR145 MIR155 MIR17 MIR191 MIR21 MIR93
